autosomal recessive nonsyndromic deafness 112
Xenopus tropicalis, Alliance of Genome Resources disease annotations

An autosomal recessive nonsyndromic deafness characterized by postlingual progressive sensorineural hearing impairment that has material basis in homozygous or compound heterozygous mutation in the BDP1 gene on chromosome 5q13.2.

Identifier: DOID:0111637
Synonyms: autosomal recessive deafness 112; BDP1-RELATED CONDITION; DFNB112; HEARING LOSS, AUTOSOMAL RECESSIVE 112
Parent terms: is a autosomal recessive nonsyndromic deafness
Evidence codes: IEA electronic annotation

Associated genes (1):
- bdp1 (BDP1 general transcription factor IIIB subunit): implicated via orthology, IEA based on BDP1 (Hsa)
